Organism: Homo sapiens
Source: Harmonizome dataset DISEASES Text-mining Gene-Disease Association Evidence Scores
Set type: disease
Association: gene-disease associations from automated text-mining of biomedical literature
Measurement: association by text-mining

Genes (29):
GPI MTF1 OPN3 CSN1S1 ABR KAT2B SMARCA4 SMARCA2 NCBP1 ZNF763 ZNF569 ZNF501 ZNF629 ZNF44 BCL6B ZNF436 ZKSCAN7 PLA2G6 COLEC12 HAND1 ABRA FOXM1 FEV SHF SERPINF2
MMP7 ZNF135 BCL6 COL18A1

Gene set: enamel erosion
